Organism: Rattus norvegicus
Source: Rat Genome Database disease ontology annotations
Evidence codes: ISO sequence orthology

Genes annotated directly (1):
- Pola2 (DNA polymerase alpha 2, accessory subunit): ISO from ClinVar PMID:25741868

Disease: telomere biology disorder
A genetic disease that is characterized by telomeres that are longer or shorter than usual.
Identifier: DOID:0061213
Synonyms: telomeropathies; telomeropathy
Parent terms: is a genetic disease
